Transcription factor: MBD6 (methyl-CpG binding domain protein 6)
Species: Homo sapiens
Database: ChEA3 tissue library, pancreas
Content: genes co-expressed with the factor in samples of this tissue

Co-expressed genes (300):
DTX3 LENG8 RP11-846F4.6 AP1G2 MICAL1 CYP4F34P RP11-340M11.1 TYK2 TMC8 TLR9 ATXN2L IGLV3-12 MYRFL FCHSD1 ZMIZ2 LY6G5B UBA7 DENND4B SH2B1 SIN3B CYBC1 ARHGEF1 PHYKPL DNAH1 CENPT
PPIL2 MTCO1P2 CLK2 GABBR1 NBEAL2 NISCH MAN2C1 FHIP2B SRRM2 RHOT1P3 WDR6 SMARCC2 HDAC10 AGER TMC6 ARHGAP4 NPEPL1 NLRC5 LDB1 OSBPL7 RP11-402J7.2 TTLL3 TBC1D10C ATN1 MAU2
DGKQ CD19 EML3 STK36 TNFRSF25 FP325331.1 CARMIL2 MLLT6 TCIRG1 ZSWIM8 TUBGCP6 SGSM2 OR6L2P TMEM63A PLXNB1 TRAPPC14 TMEM198B PDLIM7 ACAP3 MAP3K12 CHKB PABPC1L AKAP8L SEC31B NXF1
CRTC1 PILRB CCDC88B TEPSIN CCL3P1 NPIPA1 RP11-949J7.8 AHSA2P ZNF335 MTATP6P1 INPPL1 HLA-DMA ZNF276 TRAF1 ARFGAP1 CNOT2 ATG16L2 ITGAX TMEM259 EDC4 PLA2G6 C3orf36 INTS3 WASH2P MAPK8IP3
ARHGAP33 RGL2 KCNAB2 APBB3 COLQ ATG4B ULK3 DGKZ AGAP6 USP20 PI4KAP2 AGRP CDK10 SIRPG OBSL1 PLCB2 TMEM175 TNFRSF14 CPAMD8 IL11RA MROH1 GRAMD1A RNF31 TAF1C STAT6
CLSTN3 NPIPB5 ANO8 TSC2 DGKA FASTK CR2 PAPLN SBF1 EVL PACS2 GRK2 DCAF15 OTUD5 RHPN1 ATXN7L2 SNRNP70 LRCH4 DPEP2 LZTR1 ABCC10 HDAC7 LMBR1L TRABD KMT2B
FBRS XRCC3 RP11-384K6.6 LIME1 WASH6P NPIPB3 AKAP17A RASGRP2 FAM193B SPPL2B NCKAP5L PNPLA7 FHOD1 TP53I13 ZNF513 HGS ZBTB48 ATP13A1 TOP3B TMEM86B RP4-800G7.2 ZFYVE27 CPT1B NFATC4 TRBJ1-3
NSUN5P1 RHOT2 RHBDF2 ITGAL CICP14 PRR12 PLXNA3 CAMTA2 TSPOAP1 TBC1D27P WBP1 CYP4F23P SLC39A13 CUL9 MYO9B ARHGEF25 MED15 GSDMD SLC75A1 ZNF316 AGAP5 DOCK6 GGA1 DNM1 PPP1R16A
SAP25 ABHD17A ZNF783 ECHDC2 GTF2IP20 GGA3 UNK AGAP4 HEXD SNAPC4 HDAC6 MTA1 ACAP1 SGSM3 CHD3 CAPN10 JMJD7-PLA2G4B CDK5RAP3 TNK2 PARVG RP11-514P8.6 CALCOCO1 ARAP3 TJAP1 SYNGAP1
CLUHP3 HLA-DQA2 PHLDB1 VAMP1 FCSK PLXNB3 CXXC1 TNS2 GDPD5 CCL19 CTBP1 CPSF1 GDPD3 CLASRP PKD1P6 RPL32P1 ZNF692 MED24 LMF2 PHF12 C1GALT1P1 ENGASE ANAPC2 NUMBL ZNF862
LAT COQ8B MTMR9LP MROH7-TTC4 RFX1 KRABD3 CROCC MINK1 EHBP1L1 PRKD2 RTEL1-TNFRSF6B RBCK1 PCED1A CRTC2 MIGA2 FCRL1 PTPN23 INTS11 RABL2A TRAJ7 PICK1 GLI4 EME2 MICALL2 LRRC14
CABIN1 KCNIP2 SHFL IDUA AGAP3 ZSWIM4 NPIPB11 NRBP2 SLC12A9 NUMA1 RP5-966M1.6 ZBTB12BP UCN2 PKD1 FBXL8 PHF1 TRAF5 CORO7 PARP10 RAB11FIP3 INO80E TECPR1 NEIL1 RIPK3 SLCO2A1
